microRNA set: negative regulation of granulocyte colony-stimulating factor production (GO:0071656)
Species: Homo sapiens
Database: miEAA, GO Annotations indirect mature

microRNAs (30):
- hsa-miR-1251-3p
- hsa-miR-1273h-5p
- hsa-miR-149-3p
- hsa-miR-1825
- hsa-miR-1827
- hsa-miR-302c-3p
- hsa-miR-30b-3p
- hsa-miR-30c-1-3p
- hsa-miR-30c-2-3p
- hsa-miR-3122
- hsa-miR-3689a-3p
- hsa-miR-3689b-3p
- hsa-miR-3689c
- hsa-miR-3913-5p
- hsa-miR-450a-1-3p
- hsa-miR-4728-5p
- hsa-miR-520f-3p
- hsa-miR-6089
- hsa-miR-6513-5p
- hsa-miR-6779-5p
- hsa-miR-6780a-5p
- hsa-miR-6785-5p
- hsa-miR-6788-5p
- hsa-miR-6799-5p
- hsa-miR-6808-5p
- hsa-miR-6883-5p
- hsa-miR-6893-5p
- hsa-miR-7106-5p
- hsa-miR-887-5p
- hsa-miR-940
